Organism: Homo sapiens
Source: miEAA, miRTarBase mature

microRNAs (30):
- hsa-miR-1249-3p
- hsa-miR-129-5p
- hsa-miR-222-3p
- hsa-miR-29a-3p
- hsa-miR-302b-5p
- hsa-miR-302d-5p
- hsa-miR-3127-3p
- hsa-miR-3144-3p
- hsa-miR-3155a
- hsa-miR-3155b
- hsa-miR-3663-5p
- hsa-miR-3672
- hsa-miR-3679-3p
- hsa-miR-377-5p
- hsa-miR-4294
- hsa-miR-4446-5p
- hsa-miR-454-5p
- hsa-miR-4764-3p
- hsa-miR-484
- hsa-miR-5587-5p
- hsa-miR-6131
- hsa-miR-6726-3p
- hsa-miR-6756-3p
- hsa-miR-6782-3p
- hsa-miR-6801-5p
- hsa-miR-6826-3p
- hsa-miR-6864-3p
- hsa-miR-770-5p
- hsa-miR-8055
- hsa-miR-875-5p

microRNA set: PAN2
